Gene list: trastuzumab
Species: Homo sapiens
Database: Harmonizome dataset GeneRIF Biological Term Annotations
Set type: biological term
Association: gene-biological term associations from literature-supported statements describing functions of genes
Measurement: association by literature curation

Genes (63):
- FTL (ferritin light chain)
- MIR125A (microRNA 125a)
- PIK3CA (phosphatidylinositol-4,5-bisphosphate 3-kinase catalytic subunit alpha)
- ITGB1 (integrin subunit beta 1)
- MYC (MYC proto-oncogene, bHLH transcription factor)
- VEGFA (vascular endothelial growth factor A)
- IGF1R (insulin like growth factor 1 receptor)
- SIRT6 (sirtuin 6)
- ARTN (artemin)
- ERBB3 (erb-b2 receptor tyrosine kinase 3)
- PRKACA (protein kinase cAMP-activated catalytic subunit alpha)
- EGFR (epidermal growth factor receptor)
- MIR30A (microRNA 30a)
- ADAM17 (ADAM metallopeptidase domain 17)
- TP53 (tumor protein p53)
- ZEB1 (zinc finger E-box binding homeobox 1)
- ERBB2 (erb-b2 receptor tyrosine kinase 2)
- IL6 (interleukin 6)
- PTEN (phosphatase and tensin homolog)
- IQGAP1 (IQ motif containing GTPase activating protein 1)
- MET (MET proto-oncogene, receptor tyrosine kinase)
- MIR375 (microRNA 375)
- NOTCH1 (notch receptor 1)
- MIR200C (microRNA 200c)
- ZNF217 (zinc finger protein 217)
- PARP1 (poly(ADP-ribose) polymerase 1)
- GDF15 (growth differentiation factor 15)
- GPI (glucose-6-phosphate isomerase)
- ESR1 (estrogen receptor 1)
- PLK4 (polo like kinase 4)
- MIR221 (microRNA 221)
- MTOR (mechanistic target of rapamycin kinase)
- FCGR2A (Fc gamma receptor IIa)
- TNNI3 (troponin I3, cardiac type)
- FCGR3A (Fc gamma receptor IIIa)
- MKNK1 (MAPK interacting serine/threonine kinase 1)
- EGF (epidermal growth factor)
- PPM1H (protein phosphatase, Mg2+/Mn2+ dependent 1H)
- EPOR (erythropoietin receptor)
- AKT1 (AKT serine/threonine kinase 1)
- NBN (nibrin)
- MDM2 (MDM2 proto-oncogene)
- CD3G (CD3 gamma subunit of T-cell receptor complex)
- TNFRSF9 (TNF receptor superfamily member 9)
- PPP1R1B (protein phosphatase 1 regulatory inhibitor subunit 1B)
- GRN (granulin precursor)
- PIK3CG (phosphatidylinositol-4,5-bisphosphate 3-kinase catalytic subunit gamma)
- RAC1 (Rac family small GTPase 1)
- MUC1 (mucin 1, cell surface associated)
- MIR21 (microRNA 21)
- CDKN1A (cyclin dependent kinase inhibitor 1A)
- TLR9 (toll like receptor 9)
- NRG1 (neuregulin 1)
- MIR26A1 (microRNA 26a-1)
- CD3D (CD3 delta subunit of T-cell receptor complex)
- FASN (fatty acid synthase)
- NEK2 (NIMA related kinase 2)
- CDKN1B (cyclin dependent kinase inhibitor 1B)
- RPS6KA1 (ribosomal protein S6 kinase A1)
- SRC (SRC proto-oncogene, non-receptor tyrosine kinase)
- CD44 (CD44 molecule (IN blood group))
- MPO (myeloperoxidase)
- CAPN1 (calpain 1)
